Gene set: PMC3855091 F6
Species: Homo sapiens
Database: Enrichr library PFOCR Pathways 2023
Study: PMC3855091
Set type: genes read from a pathway figure of a published paper
Resource: https://pfocr.wikipathways.org/

Genes (9):
- IRF3 (interferon regulatory factor 3)
- STAT3 (signal transducer and activator of transcription 3)
- TRIB3 (tribbles pseudokinase 3)
- FOXA2 (forkhead box A2)
- SESN3 (sestrin 3)
- DDIT4 (DNA damage inducible transcript 4)
- MTOR (mechanistic target of rapamycin kinase)
- TSC1 (TSC complex subunit 1)
- STAT5B (signal transducer and activator of transcription 5B)
